Organism: Homo sapiens
Source: Harmonizome dataset GO Biological Process Annotations 2025
Set type: biological process
Association: gene-biological process associations from curated gene annotations
Measurement: association by literature curation

Genes (24):
AGTPBP1, NKD1, TENM3, SOX4, C12orf57, NF1, FBN2, NIPBL, SHROOM2, RARG, IFT122, SOX11, VEGFA, MFAP5, COL5A2, PPP2R3A, EFEMP1, MFAP2, SOX12, STAT3, FBN1, ALDH1A3, SKI, COL5A1

Gene set: eye morphogenesis
The process in which the anatomical structures of the eye are generated and organized. (Gene Ontology, GO_0048592)
Link: http://amigo.geneontology.org/amigo/term/GO:0048592
